Congenital Mesoblastic Nephroma
Homo sapiens, Enrichr library DisGeNET

Set type: genes associated with a disease
Resource: https://www.disgenet.org

Genes (10):
- THBS1 (thrombospondin 1)
- TP53 (tumor protein p53)
- GPC3 (glypican 3)
- CD6 (CD6 molecule)
- ETV6 (ETS variant transcription factor 6)
- NTRK3 (neurotrophic receptor tyrosine kinase 3)
- BRAF (B-Raf proto-oncogene, serine/threonine kinase)
- NRAS (NRAS proto-oncogene, GTPase)
- IGF2 (insulin like growth factor 2)
- MC1R (melanocortin 1 receptor)
